Cell type: Progenitor cell, Endometrium
Species: Mus musculus
Database: CellMarker 2.0
Cell Ontology: CL:0011026
Papers: Neurturin-containing laminin matrices support innervated branching epithelium from adult epithelial salispheres. Biomaterials 2019 (PMID 31200143)
Tissue: Endometrium
Condition: normal

Marker genes (4):
- Fgfr2 (fibroblast growth factor receptor 2): experiment (PMID 31200143)
- Keratin14: experiment (PMID 31200143)
- Keratin5: experiment (PMID 31200143)
- Kit (Kit proto-oncogene receptor tyrosine kinase): experiment (PMID 31200143)
